Organism: Danio rerio
Source: Gene Ontology annotations
Aspect: biological process
Evidence codes: IMP mutant phenotype

Genes annotated directly (1):
- lrrtm4l1 (leucine rich repeat transmembrane neuronal 4 like 1): acts upstream of or within, IMP PMID:41456616

GO term: territorial aggressive behavior
Aggressive behavior performed in defence of a fixed area against intruders, typically conspecifics.
Identifier: GO:0002124
Synonyms: territorial aggression
Parent terms: is a aggressive behavior
